GO term: ribosomal small subunit biogenesis
Species: Dictyostelium discoideum
Database: Gene Ontology annotations
Description: A cellular process that results in the biosynthesis of constituent macromolecules, assembly, and arrangement of constituent parts of a small ribosomal subunit; includes transport to the sites of protein synthesis.
Identifier: GO:0042274
Synonyms: ribosomal small subunit biogenesis and assembly
Parent terms: is a ribonucleoprotein complex biogenesis; part of ribosome biogenesis
Child terms with annotated genes: ribosomal small subunit assembly (8); maturation of SSU-rRNA (51)
Aspect: biological process
Evidence codes: IBA biological aspect of ancestor; IEA electronic annotation; ISS sequence or structural similarity

Genes annotated directly (8):
- bms1l (BMS1-like ribosome biogenesis protein): involved in, IEA
- ltv1 (hypothetical protein): involved in, IEA; IBA
- emg1 (hypothetical protein): acts upstream of or within, ISS
- rps9 (40S ribosomal protein S9): involved in, ISS; IBA
- nat10 (hypothetical protein): involved in, ISS; IEA
- DDB_G0279821 (hypothetical protein): involved in, IEA
- imp4 (U3 small nucleolar ribonucleoprotein protein): involved in, IBA; IEA
- DDB_G0278493 (hypothetical protein): involved in, IEA

Genes annotated directly: involved in, ISS (13):
- rps5 (40S ribosomal protein S5)
- fbl (rRNA 2'-O-methyltransferase)
- pwp2 (WD40 repeat-containing protein)
- DDB_G0280805 (hypothetical protein)
- fcf1 (FCF1 family protein)
- rps13 (40S ribosomal protein S13)
- dimt1l (dimethyladenosine transferase)
- rps6 (40S ribosomal protein S6)
- rcl1 (RNA 3'-terminal phosphate cyclase family protein)
- DDB_G0285875 (BP28, C-terminal domain-containing protein)
- nol5a (NOP5 family protein)
- pno1 (RNA-binding protein PNO1)
- rps14 (40S ribosomal protein S14)

Genes annotated directly: involved in, IBA (8):
- DDB_G0290425 (hypothetical protein)
- imp3 (U3 small nucleolar ribonucleoprotein protein)
- wdr36 (U3 small nucleolar ribonucleoprotein)
- rps12 (40S ribosomal protein S12)
- rps7 (40S ribosomal protein S7)
- DDB_G0284539 (hypothetical protein)
- mrps4
- nol6 (Nrap family protein)

Further genes annotated to more specific terms (45):
- nol10 (NUC153 domain-containing protein)
- DDB_G0268212 (hypothetical protein)
- utp23 (FCF1 family protein)
- DDB_G0282497 (hypothetical protein)
- DDB_G0275403 (hypothetical protein)
- DDB_G0278751 (hypothetical protein)
- mpp10 (U3 small nucleolar ribonucleoprotein)
- DDB_G0276815 (hypothetical protein)
- DDB_G0276255 (hypothetical protein)
- rrs1 (ribosome biogenesis regulatory protein)
- DDB_G0292468 (hypothetical protein)
- DDB_G0270496 (TRAUB family protein)
- sas10 (U3 small nucleolar ribonucleoprotein)
- rps19 (40S ribosomal protein S19)
- pop1 (RNase MRP protein subunit)
- utp18 (U3 small nucleolar ribonucleoprotein)
- nhp2l1 (U4/U6 small nuclear ribonucleoprotein)
- DDB_G0293412 (hypothetical protein)
- DDB_G0289235 (hypothetical protein)
- lsm6 (LSM domain-containing protein)
- DDB_G0288609 (hypothetical protein)
- DDB_G0278331 (hypothetical protein)
- rps28 (40S ribosomal protein S28)
- dhx37 (DEAD/DEAH box helicase)
- utp5 (NUC189 domain-containing protein)
- utp13 (U3 small nucleolar ribonucleoprotein)
- ddx52 (DEAD/DEAH box helicase)
- wdr3 (U3 small nucleolar ribonucleoprotein)
- drpp40 (RNase MRP protein subunit)
- nop14 (U3 small nucleolar ribonucleoprotein)
- utp6 (U3 small nucleolar ribonucleoprotein)
- cirh1a (U3 small nucleolar ribonucleoprotein)
- DDB_G0269830 (hypothetical protein)
- DDB_G0290181 (HAT repeat-containing protein)
- rio1 (RIO family protein kinase)
- DDB_G0292146 (hypothetical protein)
- wdr46 (BING4 C-terminal domain-containing protein)
- rps16 (40S ribosomal protein S16)
- utp20 (DRIM domain-containing protein)
- DDB_G0285489 (hypothetical protein)
- rps21 (40S ribosomal protein S21)
- DDB_G0270202 (hypothetical protein)
- rpsA (40S ribosomal protein SA)
- esf2 (RNA-binding region RNP-1 domain-containing protein)
- rio2 (RIO family protein kinase)
